# nuclear membrane organization (GO:0071763)

Organism: Mus musculus
Source: miEAA, GO Annotations indirect mature

microRNAs (5):
- mmu-let-7b-5p
- mmu-miR-124-3p
- mmu-miR-1948-3p
- mmu-miR-26a-5p
- mmu-miR-34b-5p
